Organism: Homo sapiens
Source: Harmonizome dataset GeneRIF Biological Term Annotations
Set type: biological term
Association: gene-biological term associations from literature-supported statements describing functions of genes
Measurement: association by literature curation

Genes (17):
- ABCC1 (ATP binding cassette subfamily C member 1 (ABCC1 blood group))
- ABCG2 (ATP binding cassette subfamily G member 2 (JR blood group))
- ALB (albumin)
- APP (amyloid beta precursor protein)
- CYP2C9 (cytochrome P450 family 2 subfamily C member 9)
- CYP2E1 (cytochrome P450 family 2 subfamily E member 1)
- EIF2S1 (eukaryotic translation initiation factor 2 subunit alpha)
- FGG (fibrinogen gamma chain)
- GJB2 (gap junction protein beta 2)
- GSTM3 (glutathione S-transferase mu 3)
- HCRT (hypocretin neuropeptide precursor)
- LALBA (lactalbumin alpha)
- MAPT (microtubule associated protein tau)
- NAT1 (N-acetyltransferase 1)
- NAT2 (N-acetyltransferase 2)
- TRPA1 (transient receptor potential cation channel subfamily A member 1)
- VEGFA (vascular endothelial growth factor A)

Set: dye
